Organism: Homo sapiens
Source: Enrichr library lncHUB lncRNA Co-Expression
Set type: genes whose expression correlates most with the named gene across public RNA-seq samples
Resource: https://amp.pharm.mssm.edu/lnchub/

Genes (100):
A1BG, A1CF, ABCC6, ABCG5, ABCG8, ACAA2, ADH1A, AGXT, ALB, AMBP, ANG, APOA1, APOB, APOC1, APOC2, APOC3, APOC4-APOC2, ARG1, ARHGEF10L, ARSL, ASGR1, ASGR2, C12orf43, CAPN14, CCL15,
CGREF1, CHST13, CIMAP2, CPB2, CRNN, DAO, DPYS, F10, F12, F2, F7, F9, FUOM, GJB1, GLYCTK, GPLD1, GYS2, HAAO, HCN3, HNF1A, HNF4A, HSD17B13, IL36A, INHBC, ITIH1,
ITIH2, ITIH3, KHK, KLKB1, KNG1, KRT4, KRT78, MLXIPL, MOGAT3, MPST, MST1, MUC21, MUC22, NR1I2, PANK1, PAQR9, PFKFB1, PIPOX, PKLR, PLA2G12B, PROC, PROX1, PRSS27, PXMP2, RBP4,
SCLY, SERPINA10, SERPINA11, SERPIND1, SERPINF2, SLC10A1, SLC22A7, SLC22A9, SLC25A20, SLC2A2, SLC35D2, SLC38A3, SMLR1, TF, TFR2, TGM3, TMEM176A, TMEM176B, TMPRSS11B, TST, TTLL2, UPB1, UROC1, VTN, XYLB

Gene list: LINC02538
